# positive regulation of sphingomyelin catabolic process (GO:2000755)

Organism: Mus musculus
Source: miEAA, GO Annotations indirect mature

microRNAs (20):
mmu-miR-1187 mmu-miR-1198-5p mmu-miR-297b-3p mmu-miR-329-3p mmu-miR-362-3p mmu-miR-466a-3p mmu-miR-466a-5p mmu-miR-466d-3p mmu-miR-466d-5p mmu-miR-466e-3p mmu-miR-466e-5p mmu-miR-466i-3p mmu-miR-466i-5p mmu-miR-466k mmu-miR-466l-5p mmu-miR-466p-5p mmu-miR-467f mmu-miR-467g mmu-miR-511-3p mmu-miR-669f-3p
